antennal lobe glomerulus VL2a
Drosophila melanogaster, Alliance of Genome Resources curated wild-type expression

VL2 glomerulus at It the dorsoanterior edge of VL2p, ventrolateral to DL2d.

Identifier: FBbt:00007106
Synonyms: antennal lobe glomerulus VL2 anterior compartment; VL2a
Parent terms: is a antennal lobe glomerulus VL2; is a adult olfactory antennal lobe glomerulus

Genes expressed here (3):
- fru (fruitless): (adult stage, in situ reporter) PMID:21964331
- Ir84a (Ionotropic receptor 84a): (adult stage, in situ reporter) PMID:21964331; (adult stage, in situ reporter) PMID:21940430
- hec (hector): (adult stage, in situ reporter) PMID:22140564
